# FAD binding

Organism: Candida parapsilosis CDC317
Source: Gene Ontology annotations
Aspect: molecular function
Evidence codes: IEA electronic annotation

Binding to the oxidized form, FAD, of flavin-adenine dinucleotide, the coenzyme or the prosthetic group of various flavoprotein oxidoreductase enzymes.

Genes annotated directly: enables, IEA (15):
CPAR2_109770 DAO1 ERO1 CPAR2_807720 MNX3 CPAR2_807710 MNX1 DAO2 MNX2 PXP2 IFG3 POX1-3 ARH2 BNA4 COQ6

Identifier: GO:0071949
Synonyms: oxidized flavin adenine dinucleotide binding; oxidized flavine-adenine dinucleotide binding
Parent terms: is a flavin adenine dinucleotide binding
